Set: WP_2Q11_2_COPY_NUMBER_VARIATION_SYNDROME
Species: Homo sapiens
Database: MSigDB 2026.2.Hs, WikiPathways
Description: 2q11 2 copy number variation syndrome
Exact source: WP5221

Members (33):
KANSL3, ITPRIPL1, LMAN2L, CNNM3, MIR3127, CIAO2A, SNRNP200, ADRA2B, NEURL3, PARL, TMEM127, CNNM4, MAPK1, ERBB2, COL2A1, STARD7, PLXNB2, ZP2, COX11, RHOA, ANKRD23, FER1L5, CIAO2B, MMS19, NCAPH,
FAM178B, SEMA4C, ASTL, ARID5A, DUSP2, MAPK3, CIAO1, ANKRD39
